autosomal dominant craniometaphyseal dysplasia
Xenopus laevis, Alliance of Genome Resources disease annotations

A craniometaphyseal dysplasia that has material basis in heterozygous mutation in the ANKH gene on chromosome 5p15.

Identifier: DOID:0080801
Synonyms: CMDD; CMDJ; CRANIOMETADIAPHYSEAL DYSPLASIA WORMIAN BONE TYPE; craniometaphyseal dysplasia, dominant type; craniometaphyseal dysplasia, Jackson type
Parent terms: is a autosomal dominant disease; is a craniometaphyseal dysplasia
Evidence codes: IEA electronic annotation

Associated genes (1):
- ankh.S (ANKH inorganic pyrophosphate transport regulator S homeolog): implicated via orthology, IEA based on ANKH (Hsa)
